Organism: Homo sapiens
Source: Harmonizome dataset HMDB Metabolites of Enzymes
Set type: metabolite
Association: protein-metabolite associations by manual literature curation
Measurement: association by literature curation

Genes (13):
ADH1A, ADH1B, ADH1C, ADH4, ADH5, ADH6, ADH7, ALDH1A3, ALDH3A1, ALDH3B1, ALDH3B2, MAOA, MAOB

Set: 3,4-Dihydroxymandelaldehyde
An aldehyde consisting of phenylacetaldehyde having three hydroxy substituents located at the alpha-, 3- and 4-positions (Chemical Entities of Biological Interest Ontology, CHEBI_27852)
Link: http://www.hmdb.ca/metabolites/HMDB06242
